Organism: Homo sapiens
Source: Harmonizome dataset NURSA Protein Complexes
Set type: protein complex
Association: protein-protein complex associations by identification of protein in complex recovered using IP-MS
Measurement: protein complex by immuno-precipitation followed by mass spectrometry

Genes (63):
- TBP (TATA-box binding protein)
- METTL3 (methyltransferase 3, N6-adenosine-methyltransferase complex catalytic subunit)
- SQSTM1 (sequestosome 1)
- TUBB (tubulin beta class I)
- HECTD1 (HECT domain E3 ubiquitin protein ligase 1)
- HNRNPK (heterogeneous nuclear ribonucleoprotein K)
- MKI67 (marker of proliferation Ki-67)
- TUBB2A (tubulin beta 2A class IIa)
- DSG1 (desmoglein 1)
- TUBA3E (tubulin alpha 3e)
- VIM (vimentin)
- NUMA1 (nuclear mitotic apparatus protein 1)
- POLDIP3 (DNA polymerase delta interacting protein 3)
- CINP (cyclin dependent kinase 2 interacting protein)
- HSPA8 (heat shock protein family A (Hsp70) member 8)
- PGAM5 (PGAM family member 5, mitochondrial serine/threonine protein phosphatase)
- TUBA1C (tubulin alpha 1c)
- KIF13A (kinesin family member 13A)
- PTBP1 (polypyrimidine tract binding protein 1)
- LMNA (lamin A/C)
- FLACC1 (flagellum associated containing coiled-coil domains 1)
- DLC1 (DLC1 Rho GTPase activating protein)
- ASAP2 (ArfGAP with SH3 domain, ankyrin repeat and PH domain 2)
- ACTG1 (actin gamma 1)
- EEF1A1 (eukaryotic translation elongation factor 1 alpha 1)
- CD1E (CD1e molecule)
- TOP2A (DNA topoisomerase II alpha)
- TUBB6 (tubulin beta 6 class V)
- HSPA1A (heat shock protein family A (Hsp70) member 1A)
- ENPP2 (ectonucleotide pyrophosphatase/phosphodiesterase 2)
- TAF7 (TATA-box binding protein associated factor 7)
- HSPB1 (heat shock protein family B (small) member 1)
- PCBP1 (poly(rC) binding protein 1)
- TBPL2 (TATA-box binding protein like 2)
- BRF1 (BRF1 general transcription factor IIIB subunit)
- ATP5F1B (ATP synthase F1 subunit beta)
- PIH1D2 (PIH1 domain containing 2)
- TOP2B (DNA topoisomerase II beta)
- HSPA5 (heat shock protein family A (Hsp70) member 5)
- MATR3 (matrin 3)
- TAF5 (TATA-box binding protein associated factor 5)
- GALT (galactose-1-phosphate uridylyltransferase)
- HNRNPU (heterogeneous nuclear ribonucleoprotein U)
- HSP90AB1 (heat shock protein 90 alpha family class B member 1)
- TOP3A (DNA topoisomerase III alpha)
- TAF4 (TATA-box binding protein associated factor 4)
- C4B (complement C4B (Chido/Rodgers blood group))
- PRR11 (proline rich 11)
- RFC3 (replication factor C subunit 3)
- SNED1 (sushi, nidogen and EGF like domains 1)
- TRIM39 (tripartite motif containing 39)
- RBBP4 (RB binding protein 4, chromatin remodeling factor)
- CNNM3 (cyclin and CBS domain divalent metal cation transport mediator 3)
- DDX39A (DExD-box helicase 39A)
- TUBB4B (tubulin beta 4B class IVb)
- RPA2 (replication protein A2)
- HSPA6 (heat shock protein family A (Hsp70) member 6)
- HSPA1B (heat shock protein family A (Hsp70) member 1B)
- DCD (dermcidin)
- EIF4A2 (eukaryotic translation initiation factor 4A2)
- NDRG1 (N-myc downstream regulated 1)
- TAF6 (TATA-box binding protein associated factor 6)
- FHL3 (four and a half LIM domains 3)

Set: BL5104 (BRF1)
